# eye (part 1 of 2)

Organism: Drosophila melanogaster
Source: FlyBase phenotype annotations (phenotypic class, or the anatomical structure affected)
Further genes annotated only to more specific terms: 451

A bilaterally paired compound sense organ of the adult head that functions in visual perception.

Genes whose perturbation gives this phenotype (959):
- 2.15.50: 2.15.50<2.15.50> PMID:16118190
- 2033: 2033<2033> PMID:11063695
- 4A1: 4A1<4A1> (somatic clone) PMID:22095083
- 8D2: 8D2<8D2> (somatic clone) PMID:22095083
- a: a<k11011b> PMID:10790336
- Abd-B: Abd-B<iab7-SGA>
- abt: abt<1>
- Ack: Ack<86> PMID:22615583
- Acn: Acn<27> (somatic clone) PMID:20504956
- ago: ago<4> (somatic clone) PMID:11565033; ago<1> (somatic clone) PMID:15182669
- AGO1: AGO1<E808K> (somatic clone) PMID:22540035; AGO1<R839X> (somatic clone) PMID:22540035; AGO1<Q127X> (somatic clone) PMID:22540035; 3 more
- AIF (Apoptosis inducing factor): AIF<e04281> (cell autonomous, somatic clone - tissue specific) PMID:41438600
- Akt: Akt<57> PMID:25889856; Akt<1> (somatic clone) PMID:17369395; Akt<87> (somatic clone) PMID:25889856; 7 more
- amos: amos<Roi-1>; amos<Roi-1> PMID:2511049
- amx: amx<1> PMID:13478080
- Antp: Antp<hs.PZ> (heat sensitive) PMID:7900989; Antp<PW> (anterior) PMID:7882980; Antp<Ctx> PMID:18367556; 1 more
- Antp::Scr: Antp::Scr<ASH.hs> (heat sensitive) PMID:7900989; Antp::Scr<ASHC.hs> (heat sensitive) PMID:7900989; Antp::Scr<AmSC.hs.Tag:MYC> (heat sensitive) PMID:7900989; 7 more
- aop: aop<unspecified> (somatic clone) PMID:21869817; aop<ACT.GMR> PMID:19915559; aop<S2382> PMID:8722784; 20 more
- aos: aos<257> (posterior) PMID:8812105; aos<GMR.PC> PMID:18281465; aos<GMR.PC> PMID:19141676; 14 more
- AP-1mu: AP-1μ<SHE-11> (somatic clone) PMID:22389401
- AP-2sigma: AP-2σ<ang-7> (somatic clone) PMID:26920756
- aph-1: aph-1<D35> PMID:12771124; aph-1<D35> PMID:20110329
- APP-BP1: APP-BP1<Ex183> (somatic clone) PMID:16628230
- appaloosa: appaloosa<771> (somatic clone) PMID:21750678
- apx: apx<1>
- Archease: Archease<dsj-169> (somatic clone) PMID:21750678
- ArgRS-m: ArgRS-m<JR77> (somatic clone) PMID:16849596; ArgRS-m<JR70> (somatic clone) PMID:16849596; ArgRS-m<JV219> (somatic clone) PMID:16849596; 6 more
- ari-1: ari-1<D> (adult stage, somatic clone) PMID:29689197; ari-1<B> (adult stage, somatic clone) PMID:29689197; ari-1<A> (adult stage, somatic clone) PMID:29689197
- arm: arm<act.hs.2sev> (cell non-autonomous, somatic clone) PMID:14602079; arm<2> (somatic clone) PMID:9502723; arm<S56F.GMR> PMID:28296634; 10 more
- Arp2: Arp2<casa> (somatic clone) PMID:22095083
- Arpc1 (Actin-related protein 2/3 complex, subunit 1): Arpc1<Q25sd> (somatic clone) PMID:11854309
- Arpc2: Arpc2<KG04658> (somatic clone) PMID:18423434
- arr: arr<L1> PMID:8653793; arr<63D> (somatic clone) PMID:15020417; arr<2> (somatic clone) PMID:9502723; 3 more
- Arr2: Arr2<3> PMID:19924417; Arr2<5> PMID:11086989
- asp (abnormal spindle): asp<DD6> PMID:8913753; asp<DD8> PMID:8913753; asp<DD5> PMID:8913753; 5 more
- ASPP: ASPP<8> PMID:18061561
- ast: ast<1> PMID:17247151; ast<4> PMID:7924981; ast<2> PMID:17247151; 2 more
- asthmatic (asthmatic): asthmatic<1530> (somatic clone) PMID:21750678
- Atg1: Atg1<K.GMR> PMID:17952025
- Atg13: Atg13<Δ81> (somatic clone) PMID:28077876
- Atg14: Atg14<Δ5.2> (somatic clone) PMID:28077876
- ato: ato<1> PMID:9716538; ato<1> PMID:10823908; ato<1> PMID:11861566; 3 more
- ATPsynD: ATPsynD<JR238> (somatic clone) PMID:16849596; ATPsynD<JV115> (somatic clone) PMID:16849596; ATPsynD<JR92> (somatic clone) PMID:16849596
- Atx2: Atx2<EP3022> (somatic clone) PMID:12524342; Atx2<X2> (somatic clone) PMID:12524342; Atx2<06490> (somatic clone) PMID:12524342; 1 more
- Au: Au<1>
- aux (auxilin): aux<G257E> PMID:20015953; aux<I670K> (heat sensitive) PMID:16682530; aux<L78H> PMID:20015953; 2 more
- Awh: Awh<17> PMID:8582291; Awh<3> PMID:8582291; Awh<6> PMID:8582291; 16 more
- Axn: Axn<h> (somatic clone) PMID:12403704; Axn<unspecified> (somatic clone) PMID:21869817
- B-H1: B-H1<sev.PH> PMID:9705222
- balloon: balloon<1448> (somatic clone) PMID:21750678
- Bar (Bar): Bar<i>; Bar<48g>; Bar<4>; 27 more
- baz: baz<4> (somatic clone) PMID:14569003
- BEAF-32: BEAF-32<AB-KO> PMID:17435231
- ber: ber<1>
- bi: bi<Hsp70.PU> (heat sensitive) PMID:25781970; bi<omb1-GAL4> PMID:12324945; bi<omb1-GAL4> PMID:23519069; 2 more
- bif: bif<LH93> PMID:9271427; bif<LH44> PMID:9271427; bif<unspecified> PMID:9271427
- bk: bk<1>
- bkl: bkl<1>
- bla: bla<1>
- black-hole: black-hole<538> (somatic clone) PMID:21750678
- Ble: Ble<1>
- Blimp-1: Blimp-1<KG09531> (somatic clone - tissue specific) PMID:35297965; Blimp-1<17> (somatic clone - Minute background) PMID:35297965; Blimp-1<12> (somatic clone) PMID:35297965
- Bm: Bm<1>
- bnl: bnl<00857> (somatic clone) PMID:22384378; bnl<JR69> (somatic clone) PMID:22384378
- boca: boca<1> (ectopic, somatic clone) PMID:12581524
- bor: bor<PC213> (somatic clone) PMID:21750678
- borr: borr<E133> (somatic clone) PMID:16224046
- boss: boss<RasGAP1-HSA.6> PMID:9256463; boss<RasGAP1-HSA.4> PMID:9256463; boss<gl-HSA.1> PMID:9256463; 6 more
- botv: botv<VIII.28> (somatic clone) PMID:27636555; botv<IX.42> (somatic clone) PMID:27636555; botv<VI.53> (somatic clone) PMID:27636555; 3 more
- bowl: bowl<1> (ectopic, somatic clone) PMID:18662773
- Bpt: Bpt<5> PMID:1577196; Bpt<8> PMID:1577196; Bpt<J> PMID:1577196; 6 more
- br: br<uq>; br<5> (somatic clone) PMID:11092806; br<npr-3> (somatic clone) PMID:11092806; 2 more
- Brd: Brd<2> PMID:8660866; Brd<3> PMID:8660866
- Bre1: Bre1<01640> (somatic clone) PMID:15691768
- brm: brm<T485> (somatic clone) PMID:15020417; brm<2> (somatic clone) PMID:20194965; brm<T808> (somatic clone) PMID:15020417; 1 more
- bru3: bru3<EY08487> PMID:20473027
- BRWD3: BRWD3<PX2> (somatic clone) PMID:16904300; BRWD3<PX1> (somatic clone) PMID:16904300; BRWD3<PX3> (somatic clone) PMID:16904300
- bsc: bsc<3>
- btl: btl<LG19> (somatic clone) PMID:22384378
- btsz (bitesize): btsz<unspecified> PMID:14581614
- bul: bul<D> PMID:12072466; bul<D> PMID:7498742
- bulgy: bulgy<636> (somatic clone) PMID:21750678
- bun: bun<A5G3> (conditional) PMID:21926302
- bw: bw<M58>; bw<D> PMID:20838586
- ca: ca<3> PMID:2479546; ca<nd6> PMID:2479546; ca<32> PMID:2479546; 11 more
- Caf1-180: Caf1-180<270> (somatic clone) PMID:17916346
- Caf1-55: Caf1-55<long> (somatic clone) PMID:21490066; Caf1-55<short> (somatic clone) PMID:21490066
- capt: capt<E636> (somatic clone) PMID:10847682; capt<E593> (somatic clone) PMID:10847682
- car: car<1> PMID:22426392; car<1> PMID:12743107
- carbuncle: carbuncle<804> (somatic clone) PMID:21750678
- CarT (Carcinine transporter): CarT<1> PMID:26713872; CarT<2> PMID:26713872; CarT<Del> PMID:26923590; 1 more
- cathD: cathD<1> PMID:19761846
- Cbl: Cbl<K26> (somatic clone) PMID:18197257
- Ccdc85: Ccdc85<C1.1> (pupal stage) PMID:30770806
- Cchl: Cchl<JV32> (somatic clone) PMID:16849596; Cchl<JR214> (somatic clone) PMID:16849596; Cchl<JV193> (somatic clone) PMID:16849596; 1 more
- CCT3: CCT3<512> (somatic clone) PMID:21750678
- CCT4 (Chaperonin containing TCP1 subunit 4): CCT4<KG09280> (somatic clone) PMID:30792539; CCT4<LL03589> (somatic clone) PMID:30792539
- Cdc27: Cdc27<L7123> PMID:12082146
- Cdc42: Cdc42<GMR.PN> PMID:12505998; Cdc42<GMR.PN> PMID:11468292; Cdc42<GMR.PN> PMID:9808621
- Cds: Cds<613> (somatic clone) PMID:21750678; Cds<1375> (somatic clone) PMID:21750678; Cds<1508> (somatic clone) PMID:21750678; 1 more
- CG14435: detr<1> PMID:38360932
- CG2926: CG2926<HK251>
- chb: chb<S068607> PMID:10747094
- Chi: Chi<e5.5> (ectopic, somatic clone) PMID:20040493; Chi<45F> (ectopic, somatic clone) PMID:20040493
- chico: chico<flp147E> (somatic clone) PMID:12012234; chico<1> (cell autonomous, somatic clone) PMID:10399915; chico<1> PMID:15935772; 2 more
- chif: chif<4> PMID:10477296; chif<PS55> PMID:10477296; chif<1> PMID:10477296
- chn: chn<1> (somatic clone) PMID:16763555; chn<k04218> (somatic clone) PMID:26659849
- cic: cic<Q677X> (somatic clone) PMID:17398096; cic<R505W> (somatic clone) PMID:17398096; cic<Q219X> (somatic clone) PMID:17398096; 1 more
- cincher: cincher<773> (somatic clone) PMID:21750678
- CkIalpha: CkIα<8B12> (somatic clone) PMID:22095083
- cln: cln<SF3-3> PMID:10747059; cln<SF3-2> PMID:10747059
- cmet (CENP-meta): cmet<A1C5> (heat sensitive) PMID:21926302; cmet<A3G1> (heat sensitive) PMID:21926302; cmet<A3G1> PMID:21926302; 3 more
- cn: cn<3> PMID:33170836
- cni: cni<1> PMID:16396907
- cnk: cnk<ΔY2H> PMID:29066538; cnk<sag32-3> PMID:10906455; cnk<sag32-3> PMID:9927462; 9 more
- cno: cno<mis10> (somatic clone) PMID:7698650; cno<2> PMID:7698650; cno<mis1> PMID:11151297
- cob: cob<NM2> PMID:1634999; cob<DM7> PMID:1634999
- constricted: constricted<960> (somatic clone) PMID:21750678
- Coq2: Coq2<JP768> (somatic clone) PMID:16849596; Coq2<JV259> (somatic clone) PMID:16849596
- cora: cora<15> PMID:9843584; cora<14> PMID:9843584; cora<8> (anterior) PMID:9843584; 3 more
- coro: coro<ex11> PMID:15090595
- corto: corto<420> PMID:9463384
- cos: cos<P50> (cell non-autonomous, somatic clone) PMID:22677792; cos<H29> (cell non-autonomous, somatic clone) PMID:22677792; cos<L51> (somatic clone) PMID:22677792
- costakink: costakink<1>
- COX5A: COX5A<tend> (somatic clone) PMID:16326395; COX5A<tend> (somatic clone) PMID:20176921; COX5A<JP785> (somatic clone) PMID:16849596
- cpa: cpa<KG02261> (somatic clone) PMID:16143599; cpa<unspecified> (somatic clone) PMID:16143599
- cpb: cpb<M143> (somatic clone) PMID:18423434; cpb<unspecified> (somatic clone) PMID:16143599
- cpl: cpl<1>
- cpw: cpw<1>
- cpy: cpy<UM3> PMID:1634999; cpy<JB3> PMID:1634999; cpy<DM4> PMID:1634999; 8 more
- crb: crb<11A22> (somatic clone) PMID:20110329; crb<82-04> (somatic clone) PMID:20498073; crb<82-16> (somatic clone) PMID:20498073
- creeper: creeper<153> (somatic clone) PMID:21750678
- crm: crm<swa>; crm<2>; crm<1>
- crp: crp<2> PMID:2123463
- Csk (C-terminal Src kinase): Csk<j1D8> (somatic clone) PMID:15254235; Csk<c04256> (somatic clone) PMID:16399076; Csk<S030003> (somatic clone) PMID:15254235; 1 more
- CSN5: CSN5<null> (somatic clone) PMID:18298797
- CSN8: CSN8<50-2> (somatic clone) PMID:18298797
- csw: csw<G547E.hs.2sev> PMID:8620840; csw<lf> (maternal effect) PMID:11014820; csw<lf> PMID:27552662; 6 more
- ct: ct<71g> PMID:17248634
- CtBP: CtBP<87De-10> (somatic clone - Minute background) PMID:20730908; CtBP<87De-10> (somatic clone - tissue specific) PMID:32122936; CtBP<03463> (somatic clone - tissue specific) PMID:32122936
- Ctr1B: Ctr1B<GMR.PS> (chemical conditional) PMID:20483372
- ctt: ctt<1>
- Cul4: Cul4<unspecified> (somatic clone) PMID:15976174
- curlicue: curlicue<1629> (somatic clone) PMID:21750678
- CycA: CycA<hs.sev> PMID:9210381; CycA<hs.PK> PMID:9000053
- CycE: CycE<5> PMID:2123463; CycE<unspecified> PMID:2123463; CycE<JP> PMID:22194697; 21 more
- Cyfip: Cyfip<85.1> (adult stage, somatic clone) PMID:21884694
- cype: cype<03771> (somatic clone) PMID:11514451; cype<03771> PMID:11514451
- cystic-lumens: cystic-lumens<1243> (somatic clone) PMID:21750678
- da: da<unspecified> (somatic clone) PMID:12091309
- dac (dachshund): dac<12CN1> PMID:15242803; dac<unspecified> PMID:10471707; dac<P> PMID:10821764; 17 more
- dachs: dachs<GC13> (adult stage, somatic clone) PMID:25728696
- Dad1: Dad1<k12914> (adult stage, somatic clone) PMID:27693235
- dally: dally<ΔP-188> PMID:8582281; dally<gem> PMID:38072044; dally<06464> PMID:9374407; 5 more
- Damm: Damm<GMR.Tag:FLAG> PMID:11337486
- dan: dan<ems3> (somatic clone - Minute background) PMID:20730908
- danr: danr<ex35> (somatic clone - Minute background) PMID:20730908
- dap: dap<GMR.PdN> PMID:9691043; dap<GMR.PdN> PMID:10471712
- dark-matter: dark-matter<1417> (somatic clone) PMID:21750678
- DCAF12: DCAF12<Δ1> (adult stage, somatic clone) PMID:26972874; DCAF12<UAS.cHa> (adult stage, somatic clone) PMID:26972874
- dco: dco<i3-193> PMID:10556065; dco<S139602> PMID:10556065; dco<le88> PMID:10556065; 3 more
- Dcp-1 (Death caspase-1): Dcp-1<ΔN.GMR> PMID:16485033; Dcp-1<ΔN.GMR> PMID:10733594; Dcp-1<GMR.PS> PMID:10619022; 4 more
- Dcr-1: Dcr-1<Q770X> (somatic clone) PMID:22540035; Dcr-1<Q1147X> (somatic clone) PMID:19047376; Dcr-1<Q396X> (somatic clone) PMID:22540035; 4 more
- DCTN1-p150: DCTN1-p150<Gl-1> PMID:18653542; DCTN1-p150<Gl-1> PMID:24803657; DCTN1-p150<Gl-1> PMID:7593168; 7 more
- DCTN2-p50: DCTN2-p50<k16109> (somatic clone) PMID:26659849
- ddl: ddl<1>
- ddt: ddt<1> (somatic clone, conditional) PMID:23555814
- Debcl: Debcl<GMR.PB> PMID:10801447; Debcl<GMR.PI> PMID:10639136
- Delta: Delta<51> (somatic clone) PMID:11063695; Delta<1333> (somatic clone) PMID:11063695; Delta<1650> (somatic clone) PMID:11063695; 35 more
- dfa: dfa<1>
- Dfd (Deformed): Dfd<1> PMID:24786462; Dfd<r> PMID:811500
- dfi: dfi<1>
- dft: dft<1>
- dfw: dfw<1>
- dgo: dgo<380> PMID:25218921
- dia: dia<9> PMID:7821209
- Diap1: Diap1<RING.GMR> PMID:12021769; Diap1<RNAi.GMR.cCa> PMID:17612403; Diap1<7> (conditional) PMID:14532134; 3 more
- Diap2: Diap2<GMR.PH> (P-stage) PMID:8548811
- disf: disf<GM5> PMID:1634999; disf<GB1> PMID:1634999
- disp: disp<SH23> (somatic clone) PMID:11748147; disp<SH21> (somatic clone) PMID:11748147
- dkl: dkl<1>
- dlg1: dlg1<6C2> (somatic clone) PMID:22095083
- dlp: dlp<MH20> PMID:18477454
- dlt: dlt<dre1> (somatic clone) PMID:14667407; dlt<N1> (somatic clone) PMID:14667407; dlt<C1> (somatic clone) PMID:14667407; 2 more
- dlv (deltoid veins): dlv<1>
- Doa: Doa<γ2> PMID:7926721
- dor: dor<1> (heat sensitive) PMID:9065698; dor<23> (heat sensitive) PMID:9065698; dor<20> (heat sensitive) PMID:9065698; 2 more
- dos: dos<2.42> (somatic clone) PMID:8681384; dos<1.46> (somatic clone) PMID:8681384; dos<unspecified> (somatic clone) PMID:8681384; 8 more
- Dp: Dp<a3> PMID:9271122; Dp<a2> PMID:9271122; Dp<a4> PMID:9271122; 2 more
- dpp: dpp<d5> PMID:2177439; dpp<d-blk> PMID:9271118; dpp<d-ho40> PMID:17247151; 15 more
- Dr: Dr<L2> PMID:11336502; Dr<1E1> PMID:8078468; Dr<FA30>; 20 more
- Dref: Dref<UAS.cSa> PMID:14982956; Dref<GMR.PH> PMID:11585906
- Drice: Drice<GMR.PU> PMID:17612403
- Dronc: Dronc<GMR.PH> PMID:17068333; Dronc<unspecified> PMID:15800001; Dronc<GMR.PH> PMID:17612403; 7 more
- drosha: drosha<Q938X> (somatic clone) PMID:22540035; drosha<W1123X> (somatic clone) PMID:22540035; drosha<Q884X> (somatic clone) PMID:22540035; 1 more
- ds (dachsous): ds<33k> PMID:7601355; ds<M121> PMID:7601355; ds<M213> PMID:7601355; 13 more
- dsh: dsh<3> (somatic clone) PMID:15020417; dsh<1> PMID:8149913; dsh<1>; 1 more
- Dsor1: Dsor1<XS520> PMID:10394362; Dsor1<XS520> PMID:8722784; Dsor1<XS520> PMID:10075855; 2 more
- dss (disturbed segmentation): dss<1>
- dsx: dsx<23> PMID:811500; dsx<24> PMID:811500
- dup: dup<k03308> (somatic clone) PMID:26659849
- dusky-body: dusky-body<1>
- dve: dve<BG02382> (somatic clone) PMID:26659849; dve<01738> (somatic clone) PMID:38588419
- dwg: dwg<2>; dwg<7> PMID:4624778
- dx: dx<P> PMID:8150285; dx<ENU> PMID:8150285; dx<1> PMID:8150285; 1 more
- e: e<1> PMID:26713872
- E(faf)bE184: E(faf)bE184<bE377> PMID:9332974; E(faf)bE184<bE432> PMID:9332974; E(faf)bE184<bE184> PMID:9332974; 1 more
- E(faf)E337 (Enhancer of faf E337): E(faf)E337<E337> PMID:9332974
- E(rst)B203: E(rst)B203<B203> PMID:10978286
- E(rst)B50: E(rst)B50<C414> PMID:10978286; E(rst)B50<C214> PMID:10978286; E(rst)B50<B189> PMID:10978286
- E(rst)B54: E(rst)B54<B54> PMID:10978286
- E(rst)B6: E(rst)B6<B6> PMID:10978286
- E(rst)C317: E(rst)C317<C317> PMID:10978286
- E(rst)C384: E(rst)C384<C384> PMID:10978286
- E(rst)C389: E(rst)C389<C389> PMID:10978286
- E(rst)C41: E(rst)C41<C41> PMID:10978286
- E(rst)C45: E(rst)C45<C45> PMID:10978286
- E(rst)C6: E(rst)C6<C6> PMID:10978286
- E(rst)D184: E(rst)D184<D184> PMID:10978286
- E(rst)D19: E(rst)D19<D19> PMID:10978286
- E(rst)D70: E(rst)D70<D70> PMID:10978286
- E(rst)E370: E(rst)E370<E370> PMID:10978286
- E(rst)F84: E(rst)F84<F84> PMID:10978286
- E(rst)H125: E(rst)H125<H125> PMID:10978286
- E(rst)H186: E(rst)H186<H186> PMID:10978286
- E(rst)H54: E(rst)H54<H54> PMID:10978286
- E(rst)H65: E(rst)H65<H65> PMID:10978286
- E(rst)I2: E(rst)I2<I2> PMID:10978286
- E(smoDN)G: E(smoDN)G<unspecified> (somatic clone) PMID:15744048
- E(spl)m8-HLH: E(spl)m8-HLH<1>; E(spl)m8-HLH<BE25> PMID:2504643; E(spl)m8-HLH<r15> PMID:2504643; 4 more
- E(To)9 (E(To)9): E(To)9<9> PMID:11454766
- e(y)2: e(y)2<1> PMID:2558282
- E(z): E(z)<T643> (somatic clone) PMID:15020417
- E2f1: E2f1<su89> PMID:12881421; E2f1<i2> PMID:10197983; E2f1<i1> PMID:10197983; 4 more
- ebi: ebi<1-334.GMR> PMID:12230979; ebi<P7> PMID:10215623; ebi<unspecified> PMID:22041576; 5 more
- ec: ec<1> PMID:17612403; ec<unspecified> PMID:17247151; ec<RNAi.CG2904.GMR> PMID:17612403; 6 more
- ecd (ecdysoneless): ecd<Δ> PMID:33444449; ecd<1> (heat sensitive) PMID:9636080
- EcR: EcR<M554fs> (somatic clone) PMID:11092806; EcR<A-ΔC655.F645A.UAS> PMID:18695041
- ed: ed<slH8> PMID:11171342; ed<1X5> (somatic clone) PMID:22280890
- ee: ee<1> (ectopic) PMID:1591997
- eEF1gamma: eEF1γ<A28> PMID:19841092; eEF1γ<A42> PMID:19841092; eEF1γ<A70> (somatic clone) PMID:19841092
- eff: eff<s81> (somatic clone) PMID:9475739
- Egfr: Egfr<E1> PMID:8124723; Egfr<E3> PMID:14536058; Egfr<E3> PMID:20416294; 35 more
- Egfr::tor: Egfr::tor<t4021E.hs.sev> PMID:11171342; Egfr::tor<t4021E.hs.sev> PMID:10215623; Egfr::tor<t4021E.hs.sev> PMID:10089881
- egh: egh<5> PMID:4631596; egh<cm>; egh<1> PMID:4631596; 1 more
- eIF4A: eIF4A<1013> PMID:10225996; eIF4A<1006> PMID:10225996
- Eip93F: Eip93F<4> PMID:22308414; Eip93F<5> PMID:22308414; Eip93F<6> PMID:22308414
- EK3-3: EK3-3<unspecified> PMID:11063697
- elav: elav<ts1> (heat sensitive) PMID:3926976; elav<5> (somatic clone) PMID:26124284; elav<4> (somatic clone) PMID:3107982; 2 more
- EMC1: EMC1<1> (somatic clone) PMID:31263175
- EMC2A: EMC2A<1> (somatic clone) PMID:31263175
- EMC4: EMC4<1> (somatic clone) PMID:31263175
- EMC8-9: EMC8-9<1> (somatic clone) PMID:31263175
- eor: eor<1> PMID:4204880; eor<6> PMID:4204880; eor<1>; 1 more
- Ephrin: Ephrin<unspecified> PMID:11850461
- esg: esg<GMR.PL> PMID:16914498; esg<G66> (somatic clone) PMID:16914498
- etiolated: etiolated<1537> (somatic clone) PMID:21750678; etiolated<1736> (somatic clone) PMID:21750678
- ex: ex<l2ey>; ex<e1> (adult stage, somatic clone) PMID:25728696; ex<e1> (adult stage, somatic clone) PMID:27462444; 8 more
- exd: exd<1> (ectopic) PMID:7635057
- exr (extra venation): exr<1>
- ey (eyeless): ey<hs.PH> (ectopic, heat sensitive) PMID:7892602; ey<J5.71> PMID:11830564; ey<OK107-16> PMID:19666017; 22 more
- eya: eya<54C2> (somatic clone) PMID:12403709; eya<unspecified> (somatic clone) PMID:12231630; eya<E9> PMID:9527880; 78 more
- Eye: Eye<1>
- eyg: eyg<P20MD1> (somatic clone) PMID:14702038; eyg<94-4> PMID:12756177; eyg<1> PMID:12756177; 3 more
- eys: eys<1> PMID:22960282
- fab1: fab1<21> (somatic clone) PMID:16837550
- faf: faf<BX4> PMID:8525378
- Fas2: Fas2<G0048>; Fas2<EB112> (somatic clone) PMID:7479828
- fez: fez<1>
- fil: fil<1>
- fj: fj<d1> (somatic clone) PMID:10607560; fj<hs.PB>; fj<d2> PMID:8606003; 2 more
- fl(2)d (female lethal d): fl(2)d<f01270> (somatic clone) PMID:24690230
- fla: fla<1>
- flash-flood: flash-flood<AP67> (somatic clone) PMID:21750678
- flw: flw<2> PMID:410901
- Fmr1: Fmr1<sev.PW> PMID:23912945; Fmr1<sev.PW> PMID:19487564; Fmr1<sev.PW> PMID:15621528; 1 more
- fng (fringe): fng<unspecified> (somatic clone) PMID:14623824; fng<13> PMID:9834035; fng<52> PMID:9748163; 2 more
- foi: foi<B1-089> (anterior) PMID:15464587; foi<B1-089> PMID:15464587
- foxo: foxo<25> PMID:25889856
- frc: frc<NP0297> PMID:11533661
- Frda: Frda<1>
- Frl: Frl<ExK62> (somatic clone - Minute background) PMID:26801180; Frl<Ex83> (somatic clone - Minute background) PMID:26801180; Frl<Ex88> (somatic clone - Minute background) PMID:26801180
- fry: fry<1> (somatic clone - tissue specific) PMID:38479391; fry<F2746S.PE> (somatic clone - tissue specific) PMID:38479391; fry<F2746S.RMCE> (somatic clone - tissue specific) PMID:38479391
- ft: ft<G-rv> (adult stage, somatic clone) PMID:25728696; ft<G-rv> (somatic clone) PMID:15652705; ft<Q805X> (somatic clone) PMID:31678471; 6 more
- fw: fw<wr>; fw<67>; fw<H>; 6 more
- fz: fz<1> PMID:11973308; fz<I.hs> (heat sensitive) PMID:7924994
- fzr: fzr<B> (adult stage, somatic clone - tissue specific) PMID:34788397; fzr<4> (heat sensitive); fzr<x-3> PMID:16098963; 1 more
- g: g<53d> PMID:9151686
- gammaTub23C: γTub23C<Pl-2>; γTub23C<bmps4> PMID:16415372; γTub23C<Pl-2> PMID:18780727; 2 more
- GatA: GatA<50> (somatic clone) PMID:18245325; GatA<JR113> (somatic clone) PMID:16849596; GatA<JR15> (somatic clone) PMID:16849596; 4 more
- gbb: gbb<1> PMID:9636086; gbb<4> PMID:10353905; gbb<1> PMID:10353905; 1 more
- GckIII: GckIII<wheezy-770> (somatic clone) PMID:21750678
- gfr: gang-of-four<1> (somatic clone) PMID:20473027; gang-of-four<4> (somatic clone) PMID:20473027; gang-of-four<2> (somatic clone) PMID:20473027
- gig: gig<193> PMID:10052455; gig<192> (somatic clone) PMID:15843412; gig<192> (somatic clone) PMID:15545626; 13 more
- gish (gilgamesh): gish<1> PMID:11804568
- gl: gl<SAE-9> PMID:16415372; gl<63d> PMID:4624272; gl<N432> PMID:7604032; 10 more
- Gmd: Gmd<B3-1> (conditional) PMID:21926302
- Gos28: Gos28<1> PMID:25261468
- Gp150: Gp150<k11120b> PMID:11867535; Gp150<unspecified> PMID:11180815; Gp150<3> PMID:11867535; 2 more
- Gp93: Gp93<3> (somatic clone - tissue specific) PMID:39965405
- gpp: gpp<unspecified> PMID:15371351
- grh: grh<IM> (somatic clone) PMID:14706698
- grim: grim<GMR.PC> PMID:12853472; grim<GMR.PA> PMID:15210713; grim<GMR.PC> PMID:12941274; 36 more
- gro: gro<131> PMID:11063695
- Gug: Gug<unspecified> (somatic clone) PMID:11792320
- gwl: gwl<Sr3> PMID:17997611
- H: H<299> (somatic clone) PMID:11063695; H<6>; H<9>
- hbs: hbs<66> PMID:19504462; hbs<1> PMID:19504462
- Hdc (Histidine decarboxylase): Hdc<JK910> PMID:25866391; Hdc<P217> (somatic clone) PMID:26659849
- heca: heca<del> (somatic clone) PMID:30650363; heca<A43> (somatic clone) PMID:30650363; heca<del> (somatic clone, nutrition conditional) PMID:30650363
- hep: hep<1> PMID:10556069; hep<1>; hep<CA.sev.Tag:MYC> PMID:19064708
- hh (hedgehog): hh<bar3> (anterior) PMID:15464587; hh<bar3> PMID:7848870; hh<bar3> PMID:16547096; 17 more
- hid: hid<w138> (somatic clone) PMID:19100727; hid<GMR.PG> (somatic clone) PMID:15800001; hid<GMR.PG> (somatic clone) PMID:18197257; 86 more
- Hipk: Hipk<w.D1> (pupal stage) PMID:17682052
- His2Av: His2Av<810> (somatic clone) PMID:24244183
- Hn: Hn<bp> PMID:18677598
- HnRNP-K (Heterogeneous nuclear ribonucleoprotein K): HnRNP-K<GMR.PC> PMID:10523673; HnRNP-K<v4> PMID:10523673; HnRNP-K<v10> PMID:10523673; 1 more
- holn1: holn1<c07150> PMID:22140578
- hop: hop<29> (somatic clone) PMID:10479459; hop<2> (somatic clone) PMID:10346822; hop<2> (somatic clone) PMID:10479459; 3 more
- hpa: hpa<1>
- Hph: Hph<784> (somatic clone) PMID:21750678
- hpo: hpo<42-47> (somatic clone) PMID:17258190; hpo<BF33> (somatic clone) PMID:23999857; hpo<unspecified> (somatic clone) PMID:18258485; 15 more
- Hrb27C: Hrb27C<J6> (somatic clone) PMID:30257938
- Hrs (Hepatocyte growth factor regulated tyrosine kinase substrate): Hrs<D28> (somatic clone) PMID:24718108
- hry: hry<hs.P2> PMID:1811940
- Hsc70-4: Hsc70-4<195> PMID:10569241
- Hsp60C: Hsp60C<1> PMID:16385159
- hth: hth<P1-Δ15> (ectopic) PMID:9450936; hth<Meis1-P2> (ectopic) PMID:9450936; hth<C1> (ectopic, somatic clone) PMID:10940621; 6 more
- HtrA2: HtrA2<GMR.PK> (heat sensitive) PMID:18259196; HtrA2<ΔPDZ.GMR> PMID:18259196
- huc29DE: huc29DE<2> (somatic clone, drug conditional) PMID:17426757; huc29DE<1> (somatic clone, drug conditional) PMID:17426757; huc29DE<4> (somatic clone, drug conditional) PMID:17426757; 1 more
- huc2L-12: huc2L-12<1> (somatic clone, drug conditional) PMID:17426757
- huc2L-16: huc2L-16<1> (somatic clone, drug conditional) PMID:17426757
- huc2L-20: huc2L-20<1> (somatic clone, drug conditional) PMID:17426757
- hyd: hyd<K3.5> (cell non-autonomous, somatic clone) PMID:12421709
- hyx: hyx<2> (somatic clone) PMID:16630820; hyx<EY06898> (somatic clone) PMID:16630820
- ich: ich<206> (somatic clone) PMID:21750678
- ifc: ifc<KO> (somatic clone) PMID:28507162; ifc<KG00418> (somatic clone) PMID:26659849
- ifx: ifx<eCO3> PMID:8913755; ifx<eAQ3> PMID:8913755
- im: im<1>
- inaC: inaC<2> PMID:15694324
- inaE: inaE<xl18> (somatic clone) PMID:18579079; inaE<xl15> (somatic clone) PMID:18579079; inaE<xl29> (somatic clone) PMID:18579079
- Incenp: Incenp<EP2340> PMID:16507586
- ine (inebriated): ine<MI05077> PMID:26713872
- InR: InR<A1325D.GMR> PMID:24752400; InR<574> (somatic clone) PMID:21750678
- ire: ire<UB6> PMID:1634999; ire<QM2> PMID:1634999; ire<YB1> PMID:1634999
- Iswi: Iswi<2> (somatic clone) PMID:21637796; Iswi<2> (somatic clone) PMID:20194965
- ivy: ivy<1781> (somatic clone) PMID:21750678
- jigr1: jigr1<2205> PMID:18085478
- JR107: JR107<JR107> (somatic clone) PMID:16849596
- JR8: JR8<JR8> (somatic clone) PMID:16849596
- Jra: Jra<Ala.hs.sev> PMID:8521492; Jra<Asp.hs.sev> PMID:9224723; Jra<bZIP.hs.sev.Tag:HA> PMID:7923366; 2 more
- jumu: jumu<05264> PMID:10940625; jumu<D631> PMID:10940625; jumu<06439> PMID:10940625; 1 more
- JV166: JV166<JV166> (somatic clone) PMID:16849596
- JV212: JV212<JV212> (somatic clone) PMID:16849596
- JV282: JV282<JV282> (somatic clone) PMID:16849596
- JV47: JV47<JV47> (somatic clone) PMID:16849596
- Kap-alpha3: Kap-α3<D93> (somatic clone) PMID:14704178
- ke (kidney eye): ke<1>
- Khc: Khc<20> (somatic clone) PMID:10749933; Khc<27> (somatic clone) PMID:10749933
- kibra: kibra<Δ> (somatic clone - tissue specific) PMID:36285521; kibra<del> (somatic clone) PMID:20159598; kibra<4> (somatic clone) PMID:20159600; 1 more
- kis: kis<1> (somatic clone) PMID:20194965
- kkv: kkv<791> (somatic clone) PMID:21750678; kkv<360> (somatic clone) PMID:21750678; kkv<404> (somatic clone) PMID:21750678; 2 more
- klar: klar<marb-FU2> PMID:7956836; klar<marb-CD4> PMID:18820482; klar<marb-BX7> PMID:7956836; 29 more
- Klc: Klc<8ex94> (somatic clone) PMID:16717129
- knk: knk<1348> (somatic clone) PMID:21750678; knk<1359> (somatic clone) PMID:21750678
- kno: kno<1>
- koi: koi<79> PMID:18820457; koi<80> PMID:18820457; koi<86> PMID:18820457; 3 more
- Kr (Kruppel): Kr<25> PMID:9724781; Kr<If-1> PMID:9724781; Kr<If-1> PMID:9215896; 7 more
- Kr-h1: Kr-h1<k05905> (pharate adult stage) PMID:10772791
- ksr: ksr<S-548> PMID:10394362; ksr<S-548> PMID:8521512
- ksr::tor: ksr::tor<ΔNksr.hs.sev> PMID:11063697; ksr::tor<ΔNksr.hs.sev> PMID:9814705; ksr::tor<ΔNksr.hs.sev> PMID:8946910; 3 more
- kst: kst<2>; kst<2> PMID:9570776; kst<1>; 2 more
- kto: kto<T241> (somatic clone - Minute background) PMID:17290221
- kuz: kuz<k01405> PMID:9428413; kuz<DN.GMR> PMID:9244301
- L: L<si> PMID:12163404; L<4> PMID:12163404; L<2> PMID:20339377; 31 more
- l(1)2Ae: l(1)2Ae<10>
- l(1)CL: l(1)CL<8.7> (somatic clone) PMID:17258190
- l(1)G0150: l(1)G0150<G0150>
- l(1)TK101: l(1)TK101<1> PMID:1516819
- l(1)TK102: l(1)TK102<1> PMID:1516819
- l(1)TK103: l(1)TK103<1> PMID:1516819
- l(1)TK104: l(1)TK104<1> PMID:1516819
- l(1)TK105: l(1)TK105<1> PMID:1516819
- l(1)TK106: l(1)TK106<1> PMID:1516819
- l(1)TK107: l(1)TK107<1> PMID:1516819
- l(1)TK109: l(1)TK109<1> PMID:1516819
- l(1)TK110 (lethal (1) TK110): l(1)TK110<1> PMID:1516819
- l(1)TK112: l(1)TK112<1> PMID:1516819
- l(1)TK113: l(1)TK113<1> PMID:1516819
- l(1)TK114: l(1)TK114<1> PMID:1516819
- l(1)TK115: l(1)TK115<1> PMID:1516819
- l(1)TK117: l(1)TK117<1> PMID:1516819
- l(1)TK121: l(1)TK121<1> PMID:1516819
- l(1)TK125: l(1)TK125<1> PMID:1516819
- l(1)TK128: l(1)TK128<1> PMID:1516819
- l(1)TK129: l(1)TK129<1> PMID:1516819
- l(1)TK136: l(1)TK136<1> PMID:1516819
- l(1)TK203: l(1)TK203<1> PMID:1516819
- l(1)TK207 (lethal (1) TK207): l(1)TK207<1> PMID:1516819
- l(1)TK214: l(1)TK214<1> PMID:1516819
- l(1)TK218: l(1)TK218<1> PMID:1516819
- l(1)TK222: l(1)TK222<1> PMID:1516819
- l(1)TK223: l(1)TK223<1> PMID:1516819
- l(1)TK226: l(1)TK226<1> PMID:1516819
- l(1)TK228: l(1)TK228<1> PMID:1516819
- l(1)TK229: l(1)TK229<1> PMID:1516819
- l(1)TK234: l(1)TK234<1> PMID:1516819
- l(1)TK235: l(1)TK235<1> PMID:1516819
- l(1)TK236: l(1)TK236<1> PMID:1516819
- l(1)TK237: l(1)TK237<1> PMID:1516819
- l(1)TK239: l(1)TK239<1> PMID:1516819
- l(1)TK243: l(1)TK243<1> PMID:1516819
- l(1)TK302: l(1)TK302<1> PMID:1516819
- l(1)TK303: l(1)TK303<1> PMID:1516819
- l(1)TK307 (lethal (1) TK307): l(1)TK307<1> PMID:1516819
- l(1)TK308: l(1)TK308<1> PMID:1516819
- l(1)TK310: l(1)TK310<1> PMID:1516819
- l(1)TK313: l(1)TK313<1> PMID:1516819
- l(1)TK401: l(1)TK401<1> PMID:1516819
- l(1)TK402: l(1)TK402<1> PMID:1516819
- l(1)TK403: l(1)TK403<1> PMID:1516819
- l(1)TK404: l(1)TK404<1> PMID:1516819
- l(1)TK409: l(1)TK409<1> PMID:1516819
- l(1)TK410: l(1)TK410<1> PMID:1516819
- l(1)TK412: l(1)TK412<1> PMID:1516819
- l(2)37De: l(2)37De<4> PMID:8316210; l(2)37De<18> PMID:8316210; l(2)37De<37> PMID:8316210; 13 more
- l(2)40Fa: l(2)40Fa<2> PMID:2111264
- l(2)40Fc: l(2)40Fc<1> PMID:2111264
- l(3)68Ab: l(3)68Ab<4> PMID:3082712
- l(3)77CDj: l(3)77CDj<V5> PMID:10581285
- l(3)93Dd: l(3)93Dd<2> PMID:17246190
- l(3)94Fa: l(3)94Fa<T6> PMID:8244007
- l(3)95Ed: l(3)95Ed<4378> (somatic clone)
- l(3)95Ee: l(3)95Ee<4454> (somatic clone)
- l(3)ry119: l(3)ry119<1>
- lab: lab<4> (somatic clone, ventral) PMID:22824425
- lace: lace<k05305> PMID:12702658
- lacquered: lacquered<13>
- lad: lad<CA> PMID:2113503
- Lam: Lam<K2> PMID:14617811; Lam<Ari3> PMID:14617811; Lam<Ari7> PMID:14617811; 3 more
- LanA: LanA<25> PMID:8223265; LanA<216> PMID:8223265; LanA<81L> PMID:8223265; 1 more
- larp: larp<mtr-null> PMID:19631203
- lawc (leg arista wing complex): lawc<p1>
- laza (lazaro): laza<1> PMID:16513351; laza<2> PMID:16513351
- ld (loboid): ld<1>
- lfl: lfl<1>; lfl<1> PMID:4204880; lfl<2>; 1 more
- lic: lic<CA.sev.Tag:MYC> PMID:19064708
- lig: lig<1> (somatic clone) PMID:23874212; lig<3> (somatic clone) PMID:23874212; lig<2> (somatic clone) PMID:23874212
- lilli: lilli<4U5> (somatic clone) PMID:11171403
- Lim1: Lim1<E9> (somatic clone - tissue specific) PMID:38957438
- lin: lin<13B> (somatic clone) PMID:15020417; lin<A24> (somatic clone - tissue specific) PMID:39137945; lin<A25> (somatic clone - tissue specific) PMID:39137945; 1 more
- lin-52: lin-52<93> (somatic clone) PMID:22688510
- liquid-filled: liquid-filled<725> (somatic clone) PMID:21750678
- Lis-1: Lis-1<k13209> (somatic clone) PMID:26659849
- littoral: littoral<762> (somatic clone) PMID:21750678
- lmgA: lmgA<03424>
- loose-caboose: loose-caboose<AB56> (somatic clone) PMID:21750678
- loqs: loqs<f00791> PMID:17018300
- lqf: lqf<FDD9> (heat sensitive) PMID:10725248; lqf<glrs.Tag:FLAG> PMID:17179082
- lqfR: lqfR<03685> PMID:19376106; lqfR<D66> PMID:22043285; lqfR<Δ117> (somatic clone) PMID:23029494; 1 more
- Lrrk: Lrrk<e03680> PMID:24916379
- lsn: lsn<5F3-8> (cell non-autonomous, somatic clone) PMID:19132102; lsn<NN31> (somatic clone) PMID:19571114
- lt: lt<unspecified> PMID:814038
- lz: lz<ts1> (posterior, heat sensitive) PMID:12111211; lz<mr2> PMID:12690448; lz<235> PMID:8719770; 117 more
- M(2)34d: M(2)34d<1>

Identifier: FBbt:00004508
Parent terms: is a adult sense organ; is a photoreceptor; is a external compound sense organ; is a anterior ectoderm derivative; is a ventral ectoderm derivative; part of adult head
Child terms with annotated genes: interommatidial bristle (128); retina (892); eye equator (9); eye dorsal compartment (1)
